# DCP1A (decapping mRNA 1A)

Organism: Homo sapiens
Source: TransmiR v3, ChIP-seq

Level 1: binding at a predicted promoter (22):
hsa-mir-10393, hsa-mir-10396a, hsa-mir-10396b, hsa-mir-107, hsa-mir-12136, hsa-mir-1271, hsa-mir-1288, hsa-mir-3143, hsa-mir-3190, hsa-mir-3198-2, hsa-mir-3648-2, hsa-mir-4522, hsa-mir-4751, hsa-mir-5087, hsa-mir-5188, hsa-mir-555, hsa-mir-5693, hsa-mir-6077, hsa-mir-6724-2, hsa-mir-6724-3, hsa-mir-6724-4, hsa-mir-9-1

Level 2: binding at a promoter supported by high-throughput data (28):
hsa-mir-1248 hsa-mir-191 hsa-mir-3064 hsa-mir-3150a hsa-mir-3153 hsa-mir-3193 hsa-mir-320a hsa-mir-3652 hsa-mir-3680-1 hsa-mir-3680-2 hsa-mir-425 hsa-mir-4459 hsa-mir-4485 hsa-mir-4639 hsa-mir-4666a hsa-mir-5047 hsa-mir-554 hsa-mir-581 hsa-mir-612 hsa-mir-616 hsa-mir-636 hsa-mir-6514 hsa-mir-6775 hsa-mir-6805 hsa-mir-6841
hsa-mir-6848 hsa-mir-7111 hsa-mir-744
